Organism: Macaca mulatta
Source: Gene Ontology annotations
Aspect: molecular function
Evidence codes: IBA biological aspect of ancestor; IEA electronic annotation

Genes annotated directly (6):
- AK8: enables, IBA; IEA
- AK1: enables, IEA; IBA
- A0A5F8A4Z4: enables, IBA
- AK2: enables, IBA; IEA
- AK3: enables, IEA; IBA
- AK7: enables, IEA; IBA

Genes annotated directly: enables, IEA (5):
AK4, AK5, AK6, CMPK1, F7GWL3

GO term: AMP kinase activity
Catalysis of the reaction: ATP + AMP = 2 ADP.
Identifier: GO:0004017
Synonyms: adenylate kinase activity
Parent terms: is a nucleoside monophosphate kinase activity
